Organism: Bos taurus
Source: Gene Ontology annotations
Aspect: cellular component
Evidence codes: IEA electronic annotation

Genes annotated directly (1):
- DNAH9 (dynein axonemal heavy chain 9): located in, IEA

GO term: distal portion of axoneme
The portion of the axoneme that is close to the tip of the cilium.
Identifier: GO:0120135
Synonyms: distal part of axoneme
Parent terms: is a cellular anatomical structure; part of axoneme
